Organism: Mus musculus
Source: miEAA, miRWalk GO mature

microRNAs (9):
- mmu-miR-136-5p
- mmu-miR-146a-5p
- mmu-miR-15a-5p
- mmu-miR-190a-5p
- mmu-miR-24-3p
- mmu-miR-26a-5p
- mmu-miR-340-5p
- mmu-miR-362-5p
- mmu-miR-758-3p

microRNA set: GO2001141 regulation of rna biosynthetic process
